GBX2 (gastrulation brain homeobox 2)
Homo sapiens, ChEA3 tissue library, retina

Content: genes co-expressed with the factor in samples of this tissue

Co-expressed genes (299):
KMT5A, NEDD1, ITPKA, SLC22A4, ULBP2, CORO1C, TPM3, RRS1, REEP4, AC013264.1, STEAP1, PVR, RECQL, SSR3, FOXA1, PHLDA2, GINS4, DGKZ, VASP, GLRX2, RAET1K, DIAPH3, RAB35, BMAL2, LRRC8E,
EDEM1, YARS2, ANKLE2, AC093724.2, KCTD9, FOSL1, C12orf75, C7orf25, FMNL3, RNASEH1, CPOX, GLRX3, SMC2, UBE2S, PLEKHN1, NDOR1, UBE3C, HYI, NMU, ASB1, CKLF-CMTM1, PSMD2, ATL3, TWIST1, CLCF1,
FBXL6, STBD1, TNFRSF12A, MTFR2, ADRA1B, CEP55, PLCB3, PALM2AKAP2, IRAK1, DTYMK, ZBTB2, DVL1, UCN, CACUL1, RPS9P1, UBE2J2, LUZP1, ERGIC2, SAPCD2, IQGAP1, TAGLN2, GPR176, DAZAP1, BATF3, ATP8B1,
ADK, CLIC4, MED10, GGH, DYRK3, DPP9, EIF5A, AC093616.4, POC1A, E2F7, LRRFIP1, FOXM1, AP1S1, REXO2, CDH4, CTTN, LRRC59, CAPN15, CCM2, NIBAN2, DYNLT4, MEX3D, CPNE7, CITED2, ZNRF2P1,
STAC, DENR, ARPC5L, NSMAF, DLC1, TXNRD1, ZNF367, ECT2, CLIC1, TBXA2R, SHMT2, FLNC, MUS81, ADAT3, EIF4EBP1, DDX21, CBR3, MGLL, AXL, CAMK1, SH2D5, ZNF703, LEMD2, ARHGEF10, CSK,
UCN2, CHMP4C, NRGN, VTI1A, TK1, CMTM1, VSIG10, MAP7D3, FADD, DDIAS, BUB3, IPO8, GNPNAT1, PICALM, ARPC1B, PPP1R14B, UGCG, DHX37, HERC4, ERLIN1, SH2B3, ZNF598, NKX2-5, ANLN, ARPC2,
UAP1, CCDC137, PPRC1, VRK2, BAG3, CAPN2, GCSAM, HCG4P3, ADAMTS6, YKT6, LTV1, TNIP2, C9orf40, PTGER4, RASSF1, ANO10, CHIC2, PTPN11, AVEN, SNX7, ADCY3, STEAP1B, STK17A, SERPINB8, BCL10,
IFNE, KCTD5, SPINDOC, TUFT1, POC1B-GALNT4, HCG4P7, RP11-29H23.5, C17orf67, SERINC2, PPM1F, NIPA2, GLIPR1, TRAPPC14, CAP1, WBP1LP2, SH3BP4, TFDP1, ITGA5, MAFK, ARHGEF2, ENTPD7, SWAP70, KIF20B, ANKRD1, GNB1L,
RGS3, IFNWP19, ADGRF3, EVA1A, ADAM9, IRX3, CALU, PBK, YWHABP2, IKBIP, PAWR, SPAG1, CD2AP, ANXA2, DBNL, MT1E, IFRD2, CUL4A, RALB, EPHA2, LYAR, COQ2, TACC3, TUBB6, TONSL,
NMT2, POP1, S100A16, ARTN, TMEM165, SDC1, RAD18, NEIL3, DCUN1D5, AMIGO2, S100A3, H2AX, GPAT3, MXD3, TEAD1, MAP2K3, MLEC, LASP1, CCND1, TNNT1, TOMM34, GTF2E2, MCUB, CTU1, MBOAT1,
FHL2, CFL1, RAI14, FRMD6, CD58, PDF, SKA3, NKX3-1, CALHM2, KRT8P12, SRGAP2D, TMED7-TICAM2, LINC03124, SEC61A1, NOC3L, ANTXR2, RP11-631M6.2, NECAP2, NAT1, RPL29P19, TLN1, PPP2R1B, PSAT1, MBNL1, RHEB,
BZW1, ANKRD13A, TOR4A, RRP12, ABRAXAS2, GLTP, NOM1, ACTBP7, CENPW, CD151, GRK6, CDKN3, FHOD1, MELK, IGHMBP2, SHCBP1, PRC1, PLIN3, CENPE, MARCHF4, WNT5B, UHMK1, ASF1B, PCED1B
